Bowen-Conradi syndrome
Homo sapiens, Rat Genome Database disease ontology annotations

A syndrome that is characterized by growth delays, failure to thrive and malformations of the head and face that results in infantile death, has material basis in homozygous mutation in the EMG1 gene on chromosome 12p13.

Identifier: DOID:0050684
Synonyms: Bowen-Conradi Hutterite syndrome; Bowen Hutterite syndrome; BWCNS
Parent terms: is a autosomal recessive disease; is a syndrome; is a Fetal Growth Retardation; is a Psychomotor Disorders
Evidence codes: EXP inferred from experiment; IAGP association of genotype and phenotype; ISS sequence or structural similarity

Genes annotated directly (1):
- EMG1 (EMG1 N1-specific pseudouridine methyltransferase): EXP from CTD; IAGP from ClinVar; IAGP from OMIM; 1 more
